ubiquitin-like ligase-substrate adaptor activity
Xenopus tropicalis, Gene Ontology annotations

The binding activity of a molecule that brings together a ubiquitin-like ligase (including ubiquitin ligase and UFM1 ligase) and its substrate. Usually mediated by F-box BTB/POZ domain proteins.

Identifier: GO:1990756
Synonyms: protein binding, bridging involved in substrate recognition for ubiquitination; ubiquitin ligase substrate adaptor
Parent terms: is a enzyme-substrate adaptor activity
Aspect: molecular function
Evidence codes: IBA biological aspect of ancestor; IEA electronic annotation; ISS sequence or structural similarity

Genes annotated directly (6):
- dcaf12 (DDB1 and CUL4 associated factor 12): enables, ISS
- dcaf13 (DDB1 and CUL4 associated factor 13): enables, ISS; IEA
- fbxo31 (F-box protein 31): enables, ISS
- klhl25 (kelch like family member 25): enables, ISS; IBA
- lrrc58 (leucine rich repeat containing 58): enables, ISS
- spsb3 (splA/ryanodine receptor domain and SOCS box containing 3): enables, ISS; IBA

Genes annotated directly: enables, IEA; IBA (5):
- appbp2 (amyloid beta precursor protein (cytoplasmic tail) binding protein 2)
- fbxl20 (F-box and leucine-rich repeat protein 20)
- fem1b (fem-1 homolog B)
- spsb1 (splA/ryanodine receptor domain and SOCS box containing 1)
- spsb4 (splA/ryanodine receptor domain and SOCS box containing 4)

Genes annotated directly: enables, IBA (54):
- ambra1 (autophagy/beclin-1 regulator 1)
- ankrd29 (ankyrin repeat domain 29)
- arrdc1 (arrestin domain containing 1)
- arrdc4 (arrestin domain containing 4)
- asb1 (ankyrin repeat and SOCS box containing 1)
- btrc (beta-transducin repeat containing E3 ubiquitin protein ligase)
- cdk5rap3 (CDK5 regulatory subunit associated protein 3)
- det1 (DET1, COP1 ubiquitin ligase partner)
- enc1 (ectodermal-neural cortex 1 (with BTB domain))
- enc1.2 (ectodermal-neural cortex (with BTB-like domain), gene 2)
- fbxl15 (F-box and leucine-rich repeat protein 15)
- fbxl16 (F-box and leucine-rich repeat protein 16)
- fbxo38 (F-box protein 38)
- fbxo42 (F-box protein 42)
- fbxo45 (F-box protein 45)
- fem1c (fem-1 homolog c)
- gan (gigaxonin)
- ipp (intracisternal A particle-promoted polypeptide)
- kbtbd12 (kelch repeat and BTB (POZ) domain containing 12)
- kbtbd2 (kelch repeat and BTB (POZ) domain containing 2)
- kbtbd3 (kelch repeat and BTB (POZ) domain containing 3)
- kbtbd7 (kelch repeat and BTB (POZ) domain containing 7)
- kbtbd8 (kelch repeat and BTB (POZ) domain containing 8)
- keap1 (kelch like ECH associated protein 1)
- klhl10 (kelch like family member 10)
- klhl11 (kelch like family member 11)
- klhl13 (kelch like family member 13)
- klhl15 (kelch like family member 15)
- klhl18 (kelch like family member 18)
- klhl2 (kelch like family member 2)
- klhl21 (kelch like family member 21)
- klhl23 (kelch like family member 23)
- klhl24 (kelch like family member 24)
- klhl26 (kelch like family member 26)
- klhl28 (kelch like family member 28)
- klhl29 (kelch like family member 29)
- klhl30 (kelch like family member 30)
- klhl32 (kelch like family member 32)
- klhl35 (kelch like family member 35)
- klhl36 (kelch like family member 36)
- klhl38 (kelch like family member 38)
- klhl4 (kelch like family member 4)
- klhl40 (kelch like family member 40)
- klhl41 (kelch like family member 41)
- klhl5 (kelch like family member 5)
- klhl6 (kelch like family member 6)
- klhl7 (kelch like family member 7)
- klhl8 (kelch like family member 8)
- LOC100489862 (kelch-like protein 23)
- LOC100492437 (uncharacterized LOC100492437)
- LOC100496285 (kelch-like protein 12)
- LOC100497319 (SPRY domain-containing SOCS box protein 3)
- loxl2 (lysyl oxidase like 2)
- sh3bgrl (SH3 domain binding glutamate-rich protein like)
